# lytic vacuole organization (GO:0080171)

Organism: Caenorhabditis elegans
Source: WormEnrichr library GO Biological Process 2018
Set type: genes annotated to a Gene Ontology biological process

Genes (17):
vps-11, vps-18, umps-1, mrp-4, apm-3, aexr-2, cln-3.3, cup-15, tat-1, glo-1, ctns-1, cln-3.2, cup-5, apb-3, ccz-1, cln-3.1, cup-14
